Phenotype: Adrenal hypoplasia
Species: Homo sapiens
Database: Human Phenotype Ontology gene annotations
Description: Developmental hypoplasia of the adrenal glands.
Identifier: HP:0000835
Synonyms: Adrenal gland hypoplasia; Hypoplastic adrenal glands; Small adrenal glands; Underdeveloped adrenal glands
Parent terms: is a Abnormal adrenal morphology
Child terms with annotated genes: Adrenal medullary hypoplasia (1); Congenital adrenal hypoplasia (3)

Genes with this phenotype in their diseases (34):
- ABCD1 (ATP binding cassette subfamily D member 1): CADDS (ORPHA:369942, occasional)
- ADH5 (alcohol dehydrogenase 5 (class III), chi polypeptide): AMED syndrome, digenic (OMIM:619151, 1/7)
- BCAP31 (B cell receptor associated protein 31): CADDS (ORPHA:369942, occasional)
- BMP4 (bone morphogenetic protein 4): microphthalmia with brain and digit anomalies (OMIM:607932)
- CCDC22 (CCC complex scaffolding subunit CCDC22): 3C syndrome (ORPHA:7, occasional)
- CDKN1C (cyclin dependent kinase inhibitor 1C): IMAGe syndrome (OMIM:614732, 11/11); IMAGe syndrome (ORPHA:85173, very frequent)
- CDON (cell adhesion associated, oncogene regulated): Pituitary stalk interruption syndrome (ORPHA:95496, occasional)
- CILK1 (ciliogenesis associated kinase 1): endocrine-cerebro-osteodysplasia syndrome (OMIM:612651, 2/6)
- CYP11A1 (cytochrome P450 family 11 subfamily A member 1): 46,XY difference of sex development-adrenal insufficiency due to CYP11A1 deficiency (ORPHA:168558, frequent); Inherited isolated adrenal insufficiency due to partial CYP11A1 deficiency (ORPHA:289548, frequent)
- DPYSL5 (dihydropyrimidinase like 5): 3C syndrome (ORPHA:7, occasional)
- GLI3 (GLI family zinc finger 3): Pallister-Hall syndrome (ORPHA:672, occasional); Pallister-Hall syndrome (OMIM:146510, occasional)
- GPR161 (G protein-coupled receptor 161): Pituitary stalk interruption syndrome (ORPHA:95496, occasional)
- HESX1 (HESX homeobox 1): Pituitary stalk interruption syndrome (ORPHA:95496, occasional)
- LHX4 (LIM homeobox 4): Pituitary stalk interruption syndrome (ORPHA:95496, occasional)
- LTBP4 (latent transforming growth factor beta binding protein 4): cutis laxa with severe pulmonary, gastrointestinal and urinary anomalies (OMIM:613177, 1/4)
- MKS1 (MKS transition zone complex subunit 1): Meckel syndrome, type 1 (OMIM:249000)
- MTHFR (methylenetetrahydrofolate reductase): Isolated anencephaly (ORPHA:563609, frequent)
- NR0B1 (nuclear receptor subfamily 0 group B member 1): X-linked adrenal hypoplasia congenita (OMIM:300200)
- NSDHL (NAD(P) dependent 3-beta-hydroxysteroid dehydrogenase NSDHL): CHILD syndrome (OMIM:308050, occasional)
- PEX1 (peroxisomal biogenesis factor 1): peroxisome biogenesis disorder 1A (Zellweger) (OMIM:214100)
- POLE (DNA polymerase epsilon, catalytic subunit): IMAGe syndrome (ORPHA:85173, very frequent)
- POMC (proopiomelanocortin): obesity due to pro-opiomelanocortin deficiency (OMIM:609734)
- PROKR2 (prokineticin receptor 2): Pituitary stalk interruption syndrome (ORPHA:95496, occasional)
- ROBO1 (roundabout guidance receptor 1): Pituitary stalk interruption syndrome (ORPHA:95496, occasional)
- SAMD9 (sterile alpha motif domain containing 9): MIRAGE syndrome (OMIM:617053, 7/7)
- SIX3 (SIX homeobox 3): holoprosencephaly 2 (OMIM:157170)
- TBC1D32 (TBC1 domain family member 32): Alsahan-Harris syndrome (OMIM:621307, 2/7)
- TBX19 (T-box transcription factor 19): Congenital isolated ACTH deficiency (ORPHA:199296, very frequent); congenital isolated adrenocorticotropic hormone deficiency (OMIM:201400)
- VANGL2 (VANGL planar cell polarity protein 2): Isolated anencephaly (ORPHA:563609, frequent)
- VPS35L (VPS35 endosomal protein sorting factor like): 3C syndrome (ORPHA:7, occasional)
- WASHC5 (WASH complex subunit 5): Ritscher-Schinzel syndrome 1 (OMIM:220210); 3C syndrome (ORPHA:7, occasional)
- WDR11 (WD repeat domain 11): Pituitary stalk interruption syndrome (ORPHA:95496, occasional)
- ZMPSTE24 (zinc metallopeptidase STE24): restrictive dermopathy 1 (OMIM:275210)
- ZRSR2 (zinc finger CCCH-type, RNA binding motif and serine/arginine rich 2): orofaciodigital syndrome 21 (OMIM:301132, 1/7)

Further genes annotated to more specific terms (2):
LMNA, TBC1D7
